Organism: Mus musculus
Source: Gene Ontology annotations
Aspect: biological process
Evidence codes: IDA direct assay; IEA electronic annotation; IGI genetic interaction; IMP mutant phenotype; ISO sequence orthology; ISS sequence or structural similarity

Genes annotated directly (11):
- Ascl2 (achaete-scute family bHLH transcription factor 2): involved in, IMP PMID:24463518
- Foxp3 (forkhead box P3): involved in, ISS; IEA; ISO
- Il2 (interleukin 2): involved in, IGI with RNAcentral:URS000039ED8D_10090 PMID:25642768
- Il4 (interleukin 4): acts upstream of or within, IDA PMID:18792410
- Pf4 (platelet factor 4): involved in, ISO; IEA
- Rc3h1 (RING CCCH (C3H) domains 1): involved in, IMP PMID:25282160; IEA
- Rc3h2 (ring finger and CCCH-type zinc finger domains 2): involved in, IMP PMID:25282160; IEA
- Smad7 (SMAD family member 7): involved in, IMP (occurs in CD4-positive helper T cell) PMID:25642768
- Tbx21 (T-box 21): involved in, IDA PMID:21151104
- Zbtb7b (zinc finger and BTB domain containing 7B): acts upstream of or within, IMP PMID:23034280
- Zc3h12a (zinc finger CCCH type containing 12A): involved in, IMP PMID:25282160

Further genes annotated to more specific terms (6):
- Cd69 (CD69 antigen)
- Jak3 (Janus kinase 3)
- Lgals1 (lectin, galactose binding, soluble 1)
- Loxl3 (lysyl oxidase-like 3)
- Stat5a (signal transducer and activator of transcription 5A)
- Tnfsf18 (tumor necrosis factor (ligand) superfamily, member 18)

GO term: negative regulation of T-helper 17 cell differentiation
Any process that stops, prevents or reduces the frequency, rate or extent of T-helper 17 cell differentiation.
Identifier: GO:2000320
Parent terms: is a negative regulation of immune effector process; is a negative regulation of T-helper cell differentiation; is a negative regulation of T-helper 17 type immune response; is a regulation of T-helper 17 cell differentiation
Regulates: negatively regulates T-helper 17 cell differentiation
Child terms with annotated genes: negative regulation of T-helper 17 cell lineage commitment (7)
